increased acute inflammation
Mus musculus (genes given as human orthologs), Harmonizome dataset MPO Gene-Phenotype Associations

greater than the expected early reaction of the microcirculation, characterized by movement of fluid and leukocytes from the blood into extravascular tissues; initiated by injury, infection, or local immune response (Mammalian Phenotype Ontology, MP_0005088)

Link: http://www.informatics.jax.org/searches/Phat.cgi?id=MP:0005088
Set type: phenotype
Association: gene-phenotype associations from phenotyping studies of knockout mice
Measurement: association by various assays depending on phenotype

Genes (115):
- PTGER3 (prostaglandin E receptor 3)
- PRKCD (protein kinase C delta)
- HNRNPD (heterogeneous nuclear ribonucleoprotein D)
- FYN (FYN proto-oncogene, Src family tyrosine kinase)
- CD28 (CD28 molecule)
- FLG (filaggrin)
- CFH (complement factor H)
- PTGES (prostaglandin E synthase)
- IL22 (interleukin 22)
- PTGES2 (prostaglandin E synthase 2)
- ATF2 (activating transcription factor 2)
- RCAN1 (regulator of calcineurin 1)
- TREML1 (triggering receptor expressed on myeloid cells like 1)
- FCER1A (Fc epsilon receptor Ia)
- PTGS2 (prostaglandin-endoperoxide synthase 2)
- NCOA3 (nuclear receptor coactivator 3)
- LAT2 (linker for activation of T cells family member 2)
- RGS13 (regulator of G protein signaling 13)
- MERTK (MER proto-oncogene, tyrosine kinase)
- TIPE2 (TNF alpha induced protein 8 like 2)
- RGS3 (regulator of G protein signaling 3)
- LILRB4 (leukocyte immunoglobulin like receptor B4)
- FPR2 (formyl peptide receptor 2)
- IL13 (interleukin 13)
- PTGS1 (prostaglandin-endoperoxide synthase 1)
- TIA1 (TIA1 cytotoxic granule associated RNA binding protein)
- TNFRSF1A (TNF receptor superfamily member 1A)
- CD300LF (CD300 molecule like family member f)
- MST1R (macrophage stimulating 1 receptor)
- OTC (ornithine transcarbamylase)
- MEFV (MEFV innate immunity regulator, pyrin)
- IFNG (interferon gamma)
- FCGR2B (Fc gamma receptor IIb)
- MMP9 (matrix metallopeptidase 9)
- NLRP3 (NLR family pyrin domain containing 3)
- PIP5K1B (phosphatidylinositol-4-phosphate 5-kinase type 1 beta)
- C3AR1 (complement C3a receptor 1)
- NLRC3 (NLR family CARD domain containing 3)
- PTAFR (platelet activating factor receptor)
- SRXN1 (sulfiredoxin 1)
- IL4R (interleukin 4 receptor)
- STIP1 (stress induced phosphoprotein 1)
- FES (FES proto-oncogene, tyrosine kinase)
- TRPM4 (transient receptor potential cation channel subfamily M member 4)
- IL25 (interleukin 25)
- MME (membrane metalloendopeptidase)
- IRAK3 (interleukin 1 receptor associated kinase 3)
- GFI1 (growth factor independent 1 transcriptional repressor)
- FBN1 (fibrillin 1)
- SERPINE1 (serpin family E member 1)
- JUND (JunD proto-oncogene, AP-1 transcription factor subunit)
- CYBB (cytochrome b-245 beta chain)
- GPR34 (G protein-coupled receptor 34)
- NTAN1 (N-terminal asparagine amidase)
- IL6ST (interleukin 6 cytokine family signal transducer)
- FCER2 (Fc epsilon receptor II)
- ASH1L (ASH1 like histone lysine methyltransferase)
- CASP12 (caspase 12 (gene/pseudogene))
- CCR1 (C-C motif chemokine receptor 1)
- ADORA2B (adenosine A2b receptor)
- TBK1 (TANK binding kinase 1)
- IL1RN (interleukin 1 receptor antagonist)
- F11R (F11 receptor)
- PTGDR2 (prostaglandin D2 receptor 2)
- TRAFD1 (TRAF-type zinc finger domain containing 1)
- PLA2G4A (phospholipase A2 group IVA)
- HPGDS (hematopoietic prostaglandin D synthase)
- CPN1 (carboxypeptidase N subunit 1)
- STAT3 (signal transducer and activator of transcription 3)
- ARRB2 (arrestin beta 2)
- CCR5 (C-C motif chemokine receptor 5)
- LEPR (leptin receptor)
- MILR1 (mast cell immunoglobulin like receptor 1)
- FOXP3 (forkhead box P3)
- USP18 (ubiquitin specific peptidase 18)
- CD44 (CD44 molecule (IN blood group))
- PILRA (paired immunoglobin like type 2 receptor alpha)
- FAS (Fas cell surface death receptor)
- MIR223 (microRNA 223)
- KCNJ8 (potassium inwardly rectifying channel subfamily J member 8)
- NCF1 (neutrophil cytosolic factor 1)
- IL27 (interleukin 27)
- DUSP10 (dual specificity phosphatase 10)
- CMKLR1 (chemerin chemokine-like receptor 1)
- LIF (LIF interleukin 6 family cytokine)
- CISH (cytokine inducible SH2 containing protein)
- PLA2G2D (phospholipase A2 group IID)
- DUSP1 (dual specificity phosphatase 1)
- TBXA2R (thromboxane A2 receptor)
- THBD (thrombomodulin)
- TRPM7 (transient receptor potential cation channel subfamily M member 7)
- LGALS3BP (galectin 3 binding protein)
- PCSK1 (proprotein convertase subtilisin/kexin type 1)
- FOS (Fos proto-oncogene, AP-1 transcription factor subunit)
- BCR (BCR activator of RhoGEF and GTPase)
- IL20RB (interleukin 20 receptor subunit beta)
- TSC22D3 (TSC22 domain family member 3)
- NFKBID (NFKB inhibitor delta)
- PPIA (peptidylprolyl isomerase A)
- NFE2L2 (NFE2 like bZIP transcription factor 2)
- SERPINA6 (serpin family A member 6)
- EIF2AK2 (eukaryotic translation initiation factor 2 alpha kinase 2)
- IL10 (interleukin 10)
- SIGIRR (single Ig and TIR domain containing)
- PIAS1 (protein inhibitor of activated STAT 1)
- LEP (leptin)
- LPAR2 (lysophosphatidic acid receptor 2)
- NLRX1 (NLR family member X1)
- PARG (poly(ADP-ribose) glycohydrolase)
- IGHG1 (immunoglobulin heavy constant gamma 1 (G1m marker))
- SSTR4 (somatostatin receptor 4)
- VIPR2 (vasoactive intestinal peptide receptor 2)
- SLPI (secretory leukocyte peptidase inhibitor)
- CTLA4 (cytotoxic T-lymphocyte associated protein 4)
- TNF (tumor necrosis factor)
